# 1-phosphatidyl-1D-myo-inositol 3,5-bisphosphate metabolic process

Organism: Homo sapiens
Source: Gene Ontology annotations
Aspect: biological process
Evidence codes: IBA biological aspect of ancestor; IDA direct assay; IEA electronic annotation; ISS sequence or structural similarity

The chemical reactions and pathways involving 1-phosphatidyl-1D-myo-inositol 3,5-bisphosphate.

Genes annotated directly (3):
- FIG4 (FIG4 phosphoinositide 5-phosphatase): involved in, IDA PMID:18950639
- PIKFYVE (phosphoinositide kinase, FYVE-type zinc finger containing): involved in, IDA PMID:18950639; ISS; IBA; IEA
- VAC14 (VAC14 component of PIKFYVE complex): involved in, IDA PMID:18950639

Complexes and other annotated entities (1):
- PtdIns(3,5)P2 regulatory complex: involved in, IDA PMID:18950639

Identifier: GO:1903100
Synonyms: 1-phosphatidyl-1D-myo-inositol 3,5-bisphosphate metabolism
Parent terms: is a glycerophospholipid metabolic process
